24S-hydroxycholesterol 7-alpha-hydroxylase activity
Rattus norvegicus, Gene Ontology annotations

Catalysis of the reaction: (24S)-hydroxycholesterol + O2 + reduced [NADPH-hemoprotein reductase] = (24S)-7alpha-dihydroxycholesterol + H+ + H2O + oxidized [NADPH-hemoprotein reductase].

Identifier: GO:0033782
Parent terms: is a steroid 7-alpha-hydroxylase activity; is a oxidoreductase activity, acting on paired donors, with incorporation or reduction of molecular oxygen, reduced flavin or flavoprotein as one donor, and incorporation of one atom of oxygen
Aspect: molecular function
Evidence codes: IEA electronic annotation; ISO sequence orthology; ISS sequence or structural similarity

Genes annotated directly (3):
- Cyp7b1 (cytochrome P450 family 7 subfamily B member 1): enables, ISO
- Cyp7a1 (cytochrome P450 family 7 subfamily A member 1): enables, IEA; ISS; ISO
- Cyp39a1 (cytochrome P450, family 39, subfamily a, polypeptide 1): enables, IEA; ISO
